proamniotic canal
Mus musculus, Alliance of Genome Resources curated wild-type expression

Identifier: EMAPA:36680
Parent terms: part of proamniotic cavity
Aspect: anatomical structure

Genes expressed here (1):
- Smarca4 (SWI/SNF related, matrix associated, actin dependent regulator of chromatin, subfamily a, member 4): (TS11, immunohistochemistry) PMID:27185875
